Organism: Homo sapiens
Source: Harmonizome dataset GO Biological Process Annotations
Set type: biological process
Association: gene-biological process associations from curated gene annotations
Measurement: association by literature curation

Genes (18):
BMPR1A DAB1 EGR2 HOXA1 HOXB1 HOXB2 HSPA5 KCNA2 KIF14 NRP1 PAX2 PLXNA3 PLXNA4 RAC1 SEMA3A SEMA3F TFAP2A USP9X

Gene set: anatomical structure arrangement
The process that gives rise to the configuration of the constituent parts of an anatomical structure. This process pertains to the physical shaping of a rudimentary structure. Anatomical structures can be macroscopic such as a carpel, or microscopic such as an acrosome. (Gene Ontology, GO_0048532)
Link: http://amigo.geneontology.org/amigo/term/GO:0048532
